Organism: Mus musculus (genes given as human orthologs)
Source: Harmonizome dataset MPO Gene-Phenotype Associations
Set type: phenotype
Association: gene-phenotype associations from phenotyping studies of knockout mice
Measurement: association by various assays depending on phenotype

Genes (46):
- CYP51A1 (cytochrome P450 family 51 subfamily A member 1)
- PAX6 (paired box 6)
- SCHIP1 (schwannomin interacting protein 1)
- HAND2 (heart and neural crest derivatives expressed 2)
- KRT6B (keratin 6B)
- SGPL1 (sphingosine-1-phosphate lyase 1)
- EDNRB (endothelin receptor type B)
- FGF10 (fibroblast growth factor 10)
- TGFB2 (transforming growth factor beta 2)
- WDR19 (WD repeat domain 19)
- FOXC2 (forkhead box C2)
- EDA (ectodysplasin A)
- FGFR3 (fibroblast growth factor receptor 3)
- FGFR2 (fibroblast growth factor receptor 2)
- EYA1 (EYA transcriptional coactivator and phosphatase 1)
- CDKN1C (cyclin dependent kinase inhibitor 1C)
- CSRNP1 (cysteine and serine rich nuclear protein 1)
- SOSTDC1 (sclerostin domain containing 1)
- BMP7 (bone morphogenetic protein 7)
- EYA4 (EYA transcriptional coactivator and phosphatase 4)
- LMNA (lamin A/C)
- MN1 (MN1 proto-oncogene, transcriptional regulator)
- MSX1 (msh homeobox 1)
- TIPARP (TCDD inducible poly(ADP-ribose) polymerase)
- PDGFC (platelet derived growth factor C)
- GLG1 (golgi glycoprotein 1)
- DLX2 (distal-less homeobox 2)
- PRRX1 (paired related homeobox 1)
- GLI3 (GLI family zinc finger 3)
- FOXF2 (forkhead box F2)
- ST14 (ST14 transmembrane serine protease matriptase)
- TBX22 (T-box transcription factor 22)
- PDS5B (PDS5 cohesin associated factor B)
- CDON (cell adhesion associated, oncogene regulated)
- DLX5 (distal-less homeobox 5)
- PAX9 (paired box 9)
- ZEB1 (zinc finger E-box binding homeobox 1)
- IRF6 (interferon regulatory factor 6)
- RSPO2 (R-spondin 2)
- BNC2 (basonuclin zinc finger protein 2)
- INHBA (inhibin subunit beta A)
- JAG2 (jagged canonical Notch ligand 2)
- CHD7 (chromodomain helicase DNA binding protein 7)
- FST (follistatin)
- ARID5B (AT-rich interaction domain 5B)
- GLI2 (GLI family zinc finger 2)

Gene set: abnormal hard palate morphology
any structural anomaly of the anterior part of the palate that is supported by and includes the palatal extensions of the maxillary and palatine bones in the adult (Mammalian Phenotype Ontology, MP_0003756)
Link: http://www.informatics.jax.org/searches/Phat.cgi?id=MP:0003756
